Gene list: Neurogenic scapuloperoneal syndrome, Kaeser type ORPHA:85146
Species: Homo sapiens
Database: Enrichr library Orphanet Augmented 2021
Set type: genes associated with a disease
Resource: http://www.orphadata.org/

Genes (101):
FBLN2, PLN, MYOZ2, RASL12, MYOCD, ACTC1, LUM, HTRA3, COL6A3, HMCN2, FRZB, MYL1, SMOC2, MXRA5, SYNPO2, MYL9, TPM2, POSTN, CNN1, ACVRL1, AQP1, CLEC3B, RPL7P3, FXYD1, KLHL40,
PDLIM3, TRIM63, COL1A1, TNXB, DCN, LAMA2, DES, CD248, JPH2, FLNC, FHL5, MEDAG, HRC, MYH2, FIBIN, NRAP, HSPB7, COL14A1, COX6A2, ASB5, CLEC14A, HSPB6, ADAM33, MRGPRF, BGN,
TEK, SMPX, COL3A1, DPT, CILP, CXCL12, HSPB3, APLNR, ITGA7, LMOD1, COL15A1, ACTA2, COL6A2, PDGFRB, HEYL, PODN, MYH7, ADGRA2, CRYAB, MFAP4, HEPH, FMOD, SGCD, SOD3, ISLR,
SRL, COX7A1, FNDC1, MYL2, MYOC, MYH6, PPP1R3A, EDNRA, MYL3, HSPB2, CKM, SCARA5, COL1A2, DHRS7C, CCL21, C10orf71, SMYD1, STYXL2, ACTA1, TAGLN, SGCA, ACTG2, COX4I2, CASQ2, MYH11,
ADAMTS5
